# protein O-linked glycosylation

Organism: Xenopus laevis
Source: Gene Ontology annotations
Aspect: biological process
Evidence codes: IEA electronic annotation; ISS sequence or structural similarity

A glycoprotein biosynthetic process starting with the covalent linkage of carbohydrate or carbohydrate derivative unit via a glycosidic bond to the oxygen atom of a serine, threonine, hydroxylysine, hydroxyproline or tyrosine side chain in a protein, which can be further elongated with the sequential addition of sugar units resulting in the formation of a protein O-linked glycan.

Genes annotated directly (4):
- b3galnt2.L (beta-1,3-N-acetylgalactosaminyltransferase 2 L homeolog): acts upstream of or within, ISS
- eogt.L (EGF domain-specific O-linked N-acetylglucosamine (GlcNAc) transferase L homeolog): acts upstream of or within, ISS
- pomgnt2.L (protein O-linked mannose N-acetylglucosaminyltransferase 2 (beta 1,4-) L homeolog): acts upstream of or within, ISS
- pomk.L (protein-O-mannose kinase L homeolog): acts upstream of or within, IEA; ISS

Genes annotated directly: acts upstream of or within, IEA (11):
- c1galt1c1.L (C1GALT1 specific chaperone 1 L homeolog)
- c1galt1c1.S (C1GALT1 specific chaperone 1 S homeolog)
- galnt10.L (polypeptide N-acetylgalactosaminyltransferase 10 L homeolog)
- galnt7.L (polypeptide N-acetylgalactosaminyltransferase 7 L homeolog)
- galnt7.S (polypeptide N-acetylgalactosaminyltransferase 7 S homeolog)
- ogt.L (O-linked N-acetylglucosamine (GlcNAc) transferase L homeolog)
- pomgnt1.S (protein O-linked mannose N-acetylglucosaminyltransferase 1 (beta 1,2-) S homeolog)
- pomt1.S (protein-O-mannosyltransferase 1 S homeolog)
- pomt2.L (protein-O-mannosyltransferase 2 L homeolog)
- ttc5.S (tetratricopeptide repeat domain 5 S homeolog)
- xxylt1.S (xyloside xylosyltransferase 1 S homeolog)

Further genes annotated to more specific terms (40):
- ndst1.S (N-deacetylase/N-sulfotransferase (heparan glucosaminyl) 1 S homeolog)
- csgalnact2.L (chondroitin sulfate N-acetylgalactosaminyltransferase 2 L homeolog)
- ext1.S (exostosin glycosyltransferase 1 S homeolog)
- csgalnact1.S (chondroitin sulfate N-acetylgalactosaminyltransferase 1 S homeolog)
- pofut2.S (protein O-fucosyltransferase 2 S homeolog)
- pofut2.L (protein O-fucosyltransferase 2 L homeolog)
- large2.S (LARGE xylosyl- and glucuronyltransferase 2 S homeolog)
- xylt1.S (xylosyltransferase I S homeolog)
- hs3st1.S (heparan sulfate-glucosamine 3-sulfotransferase 1 S homeolog)
- dpm1.S (dolichyl-phosphate mannosyltransferase polypeptide 1, catalytic subunit S homeolog)
- gxylt2.S (glucoside xylosyltransferase 2 S homeolog)
- chst3.L (carbohydrate (chondroitin 6) sulfotransferase 3 L homeolog)
- tmtc2.S (transmembrane and tetratricopeptide repeat containing 2 S homeolog)
- xylt2.L (xylosyltransferase II L homeolog)
- galnt14.L (polypeptide N-acetylgalactosaminyltransferase 14 L homeolog)
- ext2.S (exostosin glycosyltransferase 2 S homeolog)
- large1.L (LARGE xylosyl- and glucuronyltransferase 1 L homeolog)
- gxylt2.L (glucoside xylosyltransferase 2 L homeolog)
- pofut1.L (protein O-fucosyltransferase 1 L homeolog)
- ndst2.L (N-deacetylase/N-sulfotransferase (heparan glucosaminyl) 2 L homeolog)
- hs3st1l.L (heparan sulfate-glucosamine 3-sulfotransferase 1 like L homeolog)
- gxylt1.L (glucoside xylosyltransferase 1 L homeolog)
- ext1.L (exostosin glycosyltransferase 1 L homeolog)
- xylt1.L (xylosyltransferase I L homeolog)
- extl3.L (exostosin like glycosyltransferase 3 L homeolog)
- extl3.S (exostosin like glycosyltransferase 3 S homeolog)
- galnt18.L (polypeptide N-acetylgalactosaminyltransferase 18 L homeolog)
- galnt16.L (polypeptide N-acetylgalactosaminyltransferase 16 L homeolog)
- hs3st1l.S (heparan sulfate-glucosamine 3-sulfotransferase 1 like S homeolog)
- csgalnact1.L (chondroitin sulfate N-acetylgalactosaminyltransferase 1 L homeolog)
- galnt18.S (polypeptide N-acetylgalactosaminyltransferase 18 S homeolog)
- glce.S (glucuronic acid epimerase S homeolog)
- large2.L (LARGE xylosyl- and glucuronyltransferase 2 L homeolog)
- galnt14.S (polypeptide N-acetylgalactosaminyltransferase 14 S homeolog)
- glce.L (glucuronic acid epimerase L homeolog)
- hs3st1.L (heparan sulfate-glucosamine 3-sulfotransferase 1 L homeolog)
- ndst4.S (N-deacetylase/N-sulfotransferase (heparan glucosaminyl) 4 S homeolog)
- ndst1.L (N-deacetylase/N-sulfotransferase (heparan glucosaminyl) 1 L homeolog)
- rxylt1.S (ribitol xylosyltransferase 1 S homeolog)
- ext2.L (exostosin glycosyltransferase 2 L homeolog)

Identifier: GO:0006493
Synonyms: protein amino acid O-linked glycosylation
Parent terms: is a glycoprotein biosynthetic process
Child terms with annotated genes: protein O-linked glycosylation via N-acetylgalactosamine (5); protein O-linked glycosylation via mannose (7); protein O-linked glycosylation via fucose (3); protein O-linked glycosylation via glucose (3); protein O-linked glycosylation via xylose (23)
